Negative Regulation of Macroautophagy (GO:0016242)
Homo sapiens, Enrichr library GO Biological Process 2026

Set type: genes annotated to a Gene Ontology biological process
Resource: http://www.geneontology.org/

Genes (29):
AKT1, CLEC16A, FBXL4, FEZ1, FEZ2, HDAC6, LRRK2, LYPLA1, LZTS1, MTM1, MTOR, NRBP2, NUPR1, PHF23, PIK3CA, PINK1, PPTC7, QSOX1, RBX1, RUBCN, SCFD1, SEC22B, SMCR8, TMEM39A, TSC1,
TSC2, UBQLN4, USP30, USP36
